Compound: tibolone
Species: Homo sapiens
Database: DrugCentral

Targets (6):
- AR (androgen receptor): nuclear hormone receptor
- CYP2C19 (cytochrome P450 family 2 subfamily C member 19): pIC50 5.523; enzyme
- ESR1 (estrogen receptor 1): pKi 6.907; nuclear hormone receptor
- PGR (progesterone receptor): nuclear hormone receptor
- SLC6A4 (solute carrier family 6 member 4): pKi 7.317; transporter
- STS (steroid sulfatase): enzyme
